# PRKAB1

Organism: Homo sapiens
Source: Harmonizome dataset Hub Proteins Protein-Protein Interactions
Set type: hub protein
Association: protein-hub protein associations from aggregated protein-protein interaction data
Measurement: association by data aggregation

protein kinase, AMP-activated, beta 1 non-catalytic subunit. The protein encoded by this gene is a regulatory subunit of the AMP-activated protein kinase (AMPK). AMPK is a heterotrimer consisting of an alpha catalytic subunit, and non-catalytic beta and gamma subunits. AMPK is an important energy-sensing enzyme that monitors cellular energy status. In response to cellular metabolic stresses, AMPK is activated, and thus phosphorylates and inactivates acetyl-CoA carboxylase (ACC) and beta-hydroxy beta-methylglutaryl-CoA reductase (HMGCR), key enzymes involved in regulating de novo biosynthesis of fatty acid and cholesterol. This subunit may be a positive regulator of AMPK activity. The myristoylation and phosphorylation of this subunit have been shown to affect the enzyme activity and cellular localization of AMPK. This subunit may also serve as an adaptor molecule mediating the association of the AMPK complex. [provided by RefSeq, Jul 2008] (NCBI Entrez Gene Database, 5564)

Genes (185):
ABCF1 ACACA ACACB ACAT2 ACLY AGL API5 ATP5MF ATP5PO BCCIP BUD23 CACYBP CAMKK1 CAMKK2 CAPZA1 CASP14 CBR1 CCDC88A CDC37 CDK1 CDK5RAP3 CIDEA CISD1 CLTC CMPK1
CNIH4 COPB2 COTL1 CPVL CSDE1 CTPS1 CYB5R3 CYCS DDB1 DDX20 DDX21 DDX3X DHX36 DNM2 DSC1 ECHS1 EEF1D EFTUD2 EIF2S3 EIF3E EIF3H EIF3K EIF3M EIF4G1 EIF6
EPB41L5 ERH ETFA EWSR1 EZR F10 FABP5 FH FHL1 FNIP1 FSCN1 GCN1 GDI2 GMPS GOT2 GRB2 GRPEL1 GRWD1 GSK3B GSPT1 GYS1 HADHA HDAC5 HMGB3 HNRNPUL1
HPRT1 HSPA4L IPO9 KIF5B LRRC59 MARS1 MAT2A MCM5 MCM7 MIF MRM3 MRPS16 MSN MTPN MYH10 MYL12A NDUFA7 NPEPPS NSF NUAK1 NUDC NUDT5 NUP93 NXT1 OAT
OBI1 OTUB1 PA2G4 PABPC1 PAFAH1B2 PARP1 PCGF6 PDHA1 PDIA4 PDIA6 PDXK PFDN2 PFKP PFN2 PGD PIN1 PLP2 PREP PRKAA1 PRKAA2 PRKAB1 PRKAB2 PRKACB PRKAG1 PRKAG2
PRKAG3 PRKDC PRPF8 PSMA6 PSMA7 PSMB3 PSMC3 PSMC4 PSMD1 PSMD14 PSMD6 QPCTL RAB7A RANGAP1 RCC1 RCC2 RPL21 RPL3 RPL31 RPL35A RPL36 RPS27A RPS6KA3 RPS9 RRM1
RTN4 RUVBL2 S100A9 SEC61A1 SET SF3A1 SF3B6 SHMT2 SLC25A10 SND1 SNRNP200 SRP14 SSB SSR4 ST13 STK11 STRAP SYNCRIP TARS1 TARS3 TGM3 TRIM28 TRMT112 TSLIG3B TSN
TSR1 UBE2D3 UBE2L3 UBE2N UFM1 ULK2 USP5 VAMP3 VMA21 VPS35

Link: http://www.ncbi.nlm.nih.gov/gene/5564
